microRNA set: Hypopharyngeal Neoplasms
Species: Homo sapiens
Database: miEAA, MNDR precursor

microRNAs (12):
hsa-mir-1184-1, hsa-mir-124-2, hsa-mir-124-3, hsa-mir-151a, hsa-mir-1972-1, hsa-mir-203a, hsa-mir-371a, hsa-mir-451a, hsa-mir-486-1, hsa-mir-509-1, hsa-mir-663a, hsa-mir-664a
